neurodevelopmental disorder with spasticity, hypoplasia of the corpus callosum, and recurrent infections
Rattus norvegicus, Rat Genome Database disease ontology annotations

An autosomal recessive intellectual developmental disorder that is characterized by global developmental delay apparent from infancy, failure to thrive with poor overall growth, delayed walking or inability to walk, and severe to profoundly impaired intellectual development with absent or poor speech, and that has material basis in homozygous mutation in the EIPR1 gene on chromosome 2p25.

Identifier: DOID:0081465
Parent terms: is a autosomal recessive intellectual developmental disorder
Evidence codes: ISO sequence orthology

Genes annotated directly (1):
- Eipr1 (EARP complex and GARP complex interacting protein 1): ISO from OMIM; ISO from ClinVar PMID:25741868
